Organism: Sus scrofa
Source: Gene Ontology annotations
Aspect: molecular function
Evidence codes: IEA electronic annotation

Genes annotated directly (2):
- LSM3 (LSM3 homolog, U6 small nuclear RNA and mRNA degradation associated): enables, IEA
- METTL16 (methyltransferase 16, RNA N6-adenosine): enables, IEA

GO term: U6 snRNA 3'-end binding
Binding to a U6 small nuclear RNA (U6 snRNA) at the 3' end.
Identifier: GO:0030629
Synonyms: U6 snRNA 3' end binding
Parent terms: is a U6 snRNA binding
